# Secondary Crest Myofibroblasts (id:546)

Organism: Homo sapiens
Source: Enrichr library HuBMAP ASCT plus B augmented w RNAseq Coexpression
Set type: marker genes of a cell type
Resource: https://hubmapconsortium.github.io/ccf-asct-reporter/

Genes (97):
- ACTA2 (actin alpha 2, smooth muscle)
- ADAMTS12 (ADAM metallopeptidase with thrombospondin type 1 motif 12)
- ADAMTSL1 (ADAMTS like 1)
- ADGRL4 (adhesion G protein-coupled receptor L4)
- ANGPTL2 (angiopoietin like 2)
- ANTXR1 (ANTXR cell adhesion molecule 1)
- BGN (biglycan)
- C1QTNF5 (C1q and TNF related 5)
- C1R (complement C1r)
- C1S (complement C1s)
- CALD1 (caldesmon 1)
- CAV1 (caveolin 1)
- CCDC80 (coiled-coil domain containing 80)
- CDH11 (cadherin 11)
- COL12A1 (collagen type XII alpha 1 chain)
- COL16A1 (collagen type XVI alpha 1 chain)
- COL1A1 (collagen type I alpha 1 chain)
- COL1A2 (collagen type I alpha 2 chain)
- COL3A1 (collagen type III alpha 1 chain)
- COL4A1 (collagen type IV alpha 1 chain)
- COL4A2 (collagen type IV alpha 2 chain)
- COL5A1 (collagen type V alpha 1 chain)
- COL5A2 (collagen type V alpha 2 chain)
- COL6A1 (collagen type VI alpha 1 chain)
- COL6A2 (collagen type VI alpha 2 chain)
- COL6A3 (collagen type VI alpha 3 chain)
- COL8A1 (collagen type VIII alpha 1 chain)
- CXCL12 (C-X-C motif chemokine ligand 12)
- DCN (decorin)
- DDR2 (discoidin domain receptor tyrosine kinase 2)
- DKK3 (dickkopf Wnt signaling pathway inhibitor 3)
- EDNRA (endothelin receptor type A)
- EFEMP1 (EGF-like fibulin extracellular matrix protein 1)
- EFEMP2 (EGF-like fibulin extracellular matrix protein 2)
- EHD2 (EH domain containing 2)
- FAM114A1 (family with sequence similarity 114 member A1)
- FAP (fibroblast activation protein alpha)
- FBLIM1 (filamin binding LIM protein 1)
- FBN1 (fibrillin 1)
- FIBIN (fin bud initiation factor homolog)
- FKBP9 (FKBP prolyl isomerase 9)
- FN1 (fibronectin 1)
- FNDC1 (fibronectin type III domain containing 1)
- FRMD6 (FERM domain containing 6)
- FSTL1 (follistatin like 1)
- GJA1 (gap junction protein alpha 1)
- GLT8D2 (glycosyltransferase 8 domain containing 2)
- HTRA1 (HtrA serine peptidase 1)
- IGFBP3 (insulin like growth factor binding protein 3)
- IGFBP5 (insulin like growth factor binding protein 5)
- ISLR (immunoglobulin superfamily containing leucine rich repeat)
- ITGBL1 (integrin subunit beta like 1)
- LAMA4 (laminin subunit alpha 4)
- LAMB1 (laminin subunit beta 1)
- LAMB2 (laminin subunit beta 2)
- LMOD1 (leiomodin 1)
- LOX (lysyl oxidase)
- LOXL1 (lysyl oxidase like 1)
- LOXL2 (lysyl oxidase like 2)
- LRRC15 (leucine rich repeat containing 15)
- LTBP2 (latent transforming growth factor beta binding protein 2)
- LUM (lumican)
- MEDAG (mesenteric estrogen dependent adipogenesis)
- MMP2 (matrix metallopeptidase 2)
- MRGPRF (MAS related GPR family member F)
- MXRA5 (matrix remodeling associated 5)
- NID2 (nidogen 2)
- NNMT (nicotinamide N-methyltransferase)
- NRP1 (neuropilin 1)
- OLFML3 (olfactomedin like 3)
- OSMR (oncostatin M receptor)
- PALLD (palladin, cytoskeletal associated protein)
- PAMR1 (peptidase domain containing associated with muscle regeneration 1)
- PAPPA (pappalysin 1)
- PARVA (parvin alpha)
- PCDH18 (protocadherin 18)
- PLAT (plasminogen activator, tissue type)
- POSTN (periostin)
- PRRX1 (paired related homeobox 1)
- SERPINE1 (serpin family E member 1)
- SNAI2 (snail family transcriptional repressor 2)
- SRPX (sushi repeat containing protein X-linked)
- SRPX2 (sushi repeat containing protein X-linked 2)
- STC1 (stanniocalcin 1)
- SULF1 (sulfatase 1)
- SYDE1 (synapse defective Rho GTPase activating protein 1)
- SYNC (syncoilin, intermediate filament protein)
- TAGLN (transgelin)
- TGFB1I1 (transforming growth factor beta 1 induced transcript 1)
- THBS2 (thrombospondin 2)
- TIMP3 (TIMP metallopeptidase inhibitor 3)
- TMEM47 (transmembrane protein 47)
- TNC (tenascin C)
- TPM1 (tropomyosin 1)
- TWIST2 (twist family bHLH transcription factor 2)
- VEGFC (vascular endothelial growth factor C)
- WWTR1 (WW domain containing transcription regulator 1)
